Organism: Homo sapiens
Source: DISEASES (Jensen lab), knowledge channel; confidence from 1 to 5

Genes annotated directly (1):
- ARX (aristaless related homeobox): confidence 5, MedlinePlus

Term: developmental and epileptic encephalopathy 1
A developmental and epileptic encephalopathy characterized by X-linked recessive inheritance of frequent tonic seizures or spasms beginning in infancy that has material basis in mutation in the ARX gene on chromosome Xp21.
Identifier: DOID:0080468
Synonyms: DEE1; early infantile epileptic encephalopathy 1; EIEE1; infantile epileptic-dyskinetic encephalopathy; ISSX1; X-linked infantile spasms
Parent terms: is a early infantile epileptic encephalopathy; is a X-linked recessive disease; is a developmental and epileptic encephalopathy
